# MAF (MAF bZIP transcription factor)

Organism: Homo sapiens
Source: ChEA3 tissue library, breast
Content: genes co-expressed with the factor in samples of this tissue

Co-expressed genes (300):
SPATA3, PIK3R5, DNAJC19P2, GEMIN2P1, TRMT112P7, POU5F1P2, DUX4L12, ASCL5, TBC1D3P6, RP11-359P18.8, OR9G9, IPPKP1, EEF1DP8, RP11-64C12.9, RP11-357G3.1, RP11-368M16.5, RFKP1, RP11-31H15.2, CSTP1, RP11-85L21.5, H2ACP1, VGLL2, OR6C3, SLC47A1P1, COX11P1,
AHCYP4, OR13C6P, ITGB7, RP11-260A9.1, AP000350.7, AC092568.1, THAP7, KRTAP23-1, GS1-388B5.5, RP11-453D16.1, OR1L8, MARK2P14, OR2W5, ZFYVE9P2, SRIP1, RP11-34H11.3, RP11-5P18.11, RP11-468E2.6, AZIN2, ABT1P1, RPS12P27, RP5-1025A1.2, SNX18P27, LRRC14, PRLHR,
CEACAMP3, OR7G1, NPFF, AP000457.2, UBA52P5, CDK2AP2P2, RP11-332G1.1, CRIPTOP7, IGHVII-30-1, IGLV3-30, CCKAR, MTND1P26, OR1M4P, HAND1, OR10G3, RP11-793H13.10, MTCO2P24, FMO8P, RP11-314A15.2, RP4-657M3.2, CTD-2509G16.1, UBQLN4P1, IGHVII-31-1, RP11-261B23.1, RP11-59K5.1,
TMEM247, SAPCD2P2, PAWRP1, CHCHD2P8, SPHKAP, H2AZP1, EEF1GP7, GJD3, OR5M12P, SALL4P5, RP11-326L9.2, RP11-379K17.2, RP11-218C23.1, GGN, GS1-388B5.4, RPS2P28, IGLCOR22-2, TNP1, KLHL18, TREHP1, OR2S1P, TRBVB, PCDHA2, RP11-876N24.1, RP11-467D10.2,
AC006499.3, RP11-438F14.10, RP5-879K22.1, OR2G6, RSPO3, HCRTR1, OR2G2, WI2-2334D6.1, BUB1B-PAK6, RP11-73M18.11, SPMIP10, Z84721.4, RP11-812E19.5, REG3A, RP1-31B8.1, PDX1, RP11-340I6.4, MYBBP1A, IFNWP2, FRMD1, RP11-123G9.1, HTR6, SLC22A2, RP11-74M13.6, MTCO1P51,
MYH7, RP11-670N15.2, CROCCP1, CDRT15P1, NIPA2P5, ANKRD54P1, ENTR1P2, SMARCD1, OR8J3, PEX16, KLK1, RP11-677O4.4, RP11-467H10.1, CH17-248H7.3, CHRNA6, CCR9, AC104389.32, CAPNS1P1, BTG1P1, CIMAP2, SPATA31D2P, RPL7AP65, DUX4, MAST4, ITLN2,
LL0XNC01-116E7.1, ATP6V1G1P3, OR2W4P, RPL7P43, ANHX, DND1P1, CTBP2P6, GUCY2F, GLULP6, CTF1, ZDHHC19, RP5-1119A7.11, RBM17P2, SLC6A21P, TUBA3GP, RP11-259G18.1, BCRP4, DAZAP2P1, MUL1, RP11-613F7.1, CAP1P2, HIRAP1, SLC35G4, RHBDL3, PCDHA12,
VDAC2P3, CCL3P1, RP11-3M1.3, AC018641.7, RP11-12A20.7, DRC2, RP3-407E4.4, RP11-764I5.1, ELFN1, POM121L14P, RP11-368M16.9, SAPCD2P4, HMGN2P35, NIFKP9, PCDHA8, NUP210P2, RP5-1121H13.1, OGFOD2, RP11-536C10.12, DUSP2, PCDHA9, RPL35AP19, RP1-172N19.4, NPM1P2, MTND4P1,
AC005014.5, OR4G1P, CHCHD2P4, AC004069.1, TOB2, RP11-958J22.2, C5orf52, THRAP3P1, RP11-93I21.2, FAM182B, IFT70A, TNIP2, RP1-137F1.3, IQCF5, SGCZ, SMAD7, RP1-28C20.1, NMRK2, RP11-22N12.2, CLEC4M, RP11-385N17.3, STX1B, RP11-123N4.4, MTCO2P33, NAGPA,
GPR79P, RP11-85D18.1, LCE1E, RP5-837I24.1, LL0XNC01-221F2.2, FAM90A20, CENPUP1, PRDM12, KATNBL1P1, RP11-471N19.1, GRID2, RP11-96J15.1, SYNE3, ZNF513, LUC7L, TCEA1P3, GRIN3A, KCNIP3, SCMH1, THEMIS3P, AC027612.4, TRIM15, MYNN, SLC45A1, RP11-613H2.1,
TMEM202, YJU2, IGLV3-32, OR5C1, TMCO5B, KLHL22, RP11-294C11.5, RPL5P33, LA16C-60G3.7, LPAR2, ANKRD30BP3, JMJD7, MTND2P4, SNRPCP11, OTOP1, GPS2P2, AC092646.1, S1PR5, CTD-2192J16.20, SLC35E1P1, CH507-236L23.2, CH507-338C24.2, RP11-30M20.1, RP11-449I17.9, LL0YNC03-29C1.1,
IGKV1OR2-1, CD1B, AP001258.5, ZSWIM8, PRLH, KLHDC8A, RP11-100G15.7, RTL4, PMPCAP1, RP11-367O10.1, RP11-536C10.11, ABCF2P1, RP11-286N22.8, H2BC14, PRKAG3, DEFB133, PABPN1L, ADAMTS14, IGHV3-30-2, EEF1GP8, PDCD1, IGLVI-68, PTH, RP11-146E23.2, RAB19
